Rett syndrome
Mus musculus, Alliance of Genome Resources disease annotations

A pervasive developmental disease that is characterized by normal early growth and development followed by a slowing of development, loss of purposeful use of the hands, distinctive hand movements, slowed brain and head growth, problems with walking, seizures, and intellectual disability.

Identifier: DOID:1206
Synonyms: autism, dementia, ataxia, and loss of purposeful hand use; autism, dementia, ataxia, loss of purposeful hand use syndrome; cerebroatrophic hyperammonemia; cerebroatrophic hyperammonemias; Rett's disorder; Rett's syndrome
Parent terms: is a pervasive developmental disorder; is a syndrome; is a X-Linked Intellectual Developmental Disorders
Child terms with annotated genes: congenital variant of Rett syndrome (1); developmental and epileptic encephalopathy 2 (1)
Evidence codes: IEA electronic annotation; TAS traceable author statement

Associated genes (5):
- Mir199a-2 (microRNA 199a-2): implicated, TAS (Mir199a-2<tm1Kinn>) PMID:26344767
- Adipoq (adiponectin, C1Q and collagen domain containing): marker via orthology, IEA based on ADIPOQ (Hsa)
- Mecp2 (methyl CpG binding protein 2): implicated, TAS (Mecp2<tm1.1Bird>) PMID:24735673; TAS (Mecp2<tm5.1Bird>) PMID:26647311; TAS (Mecp2<tm1Nlnd>) PMID:30402709; 26 more | implicated via orthology, IEA based on MECP2 (Hsa), Mecp2 (Rno), mecp2 (Dre)
- Foxg1 (forkhead box G1): implicated, TAS (Foxg1<tm1(cre)Skm>) PMID:27001178
- Cdkl5 (cyclin dependent kinase like 5): implicated via orthology, IEA based on CDKL5 (Hsa)
